Disease: atrial heart septal defect 1
Species: Rattus norvegicus
Database: Rat Genome Database disease ontology annotations
Description: An atrial heart septal defect type 1 associated with variation in the region 5p.
Identifier: DOID:0110106
Synonyms: ASD1; atrial septal defect 1
Parent terms: is a atrial heart septal defect
Evidence codes: ISO sequence orthology; ISS sequence or structural similarity

Genes annotated directly (7):
- Ntf3 (neurotrophin 3): ISS from MouseDO
- Ptpn11 (protein tyrosine phosphatase, non-receptor type 11): ISO from ClinVar PMID:11992261
- Foxp1 (forkhead box P1): ISO from ClinVar PMID:25741868
- Tpm1 (tropomyosin 1): ISO from ClinVar PMID:28359939
- Tgfb2 (transforming growth factor, beta 2): ISO from ClinVar
- Ccn1 (cellular communication network factor 1): ISS from MouseDO
- Bmp2 (bone morphogenetic protein 2): ISO from ClinVar
